Organism: Homo sapiens
Source: miEAA, NPInter mature

microRNAs (23):
- hsa-miR-320b
- hsa-miR-10b-3p
- hsa-miR-221-3p
- hsa-miR-485-3p
- hsa-miR-6884-5p
- hsa-miR-892c-3p
- hsa-miR-125a-3p
- hsa-miR-3064-3p
- hsa-miR-4676-3p
- hsa-miR-125b-5p
- hsa-miR-671-3p
- hsa-miR-3173-3p
- hsa-miR-3185
- hsa-miR-452-3p
- hsa-miR-6504-3p
- hsa-miR-15b-3p
- hsa-miR-1229-3p
- hsa-miR-299-3p
- hsa-miR-4319
- hsa-miR-4286
- hsa-miR-96-5p
- hsa-miR-505-3p
- hsa-miR-9-3p

microRNA set: CHCHD2
